Kinome_2318
Homo sapiens, DSigDB

Evidence: kinase inhibitor profiling, Roche panel

Targets (2):
- GSK3A (glycogen synthase kinase 3 alpha): Ki 6.30957 nM
- GSK3B (glycogen synthase kinase 3 beta): Ki 3.98107 nM
